HOXB9 (homeobox B9)
Homo sapiens, ChEA3 tissue library, innate immunity

Content: genes co-expressed with the factor in samples of this tissue

Co-expressed genes (300):
HOXC8, PITX2, TYRP1, TAGLN, KRT18, KRT8, DSC3, TEK, HAND1, FOXC2, BNC1, PAPPA, NID2, HSPB8, ARSI, NPPB, TRABD2B, ACTA2, NNMT, NPNT, GDF6, GPR87, LRRN4, MYOCD, GATA4,
KRT19, BDKRB1, HAPLN1, KRT7, GATA6, HMGA2, HOXD10, CCN1, GKN1, NKX2-5, LUM, FRMD6, JPH2, PHLDB2, CNN1, ACTG2, PRSS35, PEAR1, KDR, GDF2, ADAMTS19, PXDN, TMEM200A, ACTC1, FOXL1,
TFPI2, TBX3, FDCSP, CPZ, LOX, DSP, TSPAN8, SLC22A3, ADAMTS12, LMCD1, KISS1, SERPINH1, ITGA1, CPA4, SLCO2A1, ADGRL4, MYL7, EGFLAM, FSHR, MFGE8, FBLIM1, TCIM, GPX8, CCN2, CDH11,
HOXD9, COL18A1, DLC1, CTHRC1, CCN4, WNT2, CHSY3, COLEC10, CREB3L1, AQP1, HOXC6, ADGRG6, DKK1, MYRF, MAGEA2, KDELR3, FKBP10, VEGFC, IGFBP7, RGS5, GPC6, SOX17, TBX2, SERPINE1, SSTR1,
TPM1, ITGA2, SOD3, NTF3, EVA1A, PTHLH, MAB21L2, RSPO3, PARVA, HOXC9, NRK, SYDE1, MYL9, IGF2, CHRM2, NGF, MAGEA2B, NPY, IL11, PRSS23, AADAC, MFAP2, AMOTL2, AJUBA, AFAP1L2,
BMP2, IL33, VTN, FERMT2, AC004231.7, ADAMTS1, ADAMTS9, CCDC80, BMP4, ANXA8, CALD1, POSTN, MYCT1, TRIM55, EGFL6, FBLN2, HOXD13, OSMR, SPRR2F, BDNF, LAMB1, LOXL2, HEG1, LRIG3, LAMC2,
SCARF2, STC2, EFEMP2, ANKRD1, ANXA10, THSD1, TPM2, MEST, RGS4, HOXD11, CFH, TGFB1I1, FOXD1, LAYN, TPBG, KRT8P8, PENK, MSRB3, OR51B4, ZSWIM5P3, ARSJ, CAVIN1, MXRA8, ERRFI1, CD248,
TM6SF2, SERTM2, FSTL1, TEAD3, CRLS1, EDNRA, F2RL2, RP11-411G2.1, MAGEA3, UBD, GPR176, SRPX2, LCN1, ROR2, CKAP4, BGN, CACNG6, PLOD2, IL32, KRTAP2-3, TTC4P1, SACK1B, ODAM, OR2I1, RP11-415I12.2,
RP11-468N14.7, IP6K3, EBF4, FSTL3, SLC7A4, RPL29P19, SLC7A2, LOXL1, NUAK1, MT1B, BOK, RAB27B, HOXD8, TMEM98, FLT1, SEMA4C, DCBLD1, ITGA11, GJA1, THY1, HAND2, KIRREL1, MFAP5, SOWAHB, PAWR,
ST6GALNAC5, P3H3, MEDAG, SYNPO, MYL3, KIAA1217, IL6ST, TMPRSS11E, COL3A1, CPA1, MYOZ2, GULP1, RP11-495P10.9, CXCL10, MGARP, OR10Y1P, MCAM, EXT1, CDH5, BTG4, SH2D4A, FLNC, FKBP14, TEAD2, LYPD6,
BMPER, SHC1, RFLNA, HOXB6, TGFB2, DSTN, ITGB1, COL4A6, TBX15, FGF2, PHOX2A, CFL2, P4HA2, LMO7, ODAPH, CAV2, DCBLD2, RSPO4, COL15A1, ITGB6, EDIL3, TBX18, HSPG2, PDGFRB, AMIGO2,
SEPTIN8, CXCL11, LURAP1L, BCAR1, RRAS2, GNG11, S100A16, SYNPO2, GBP4, FERMT1, ARHGAP23, BMP10, RP11-1059L18.1, NRG2, COL5A1, SNAI2, GLI2, CLDN6, LINGO2, FZD8, GBP7, FILIP1L, OBP2A, BAMBI, TSPAN9
